DIABLO (Homo sapiens): relations recorded in MSigDB transcription factor motif sets

DIABLO has its expression controlled by ATF2; CBFA2T2; CBFA2T3; E4F1; ELF2; ELK1; ETV7; GABPA; GABPB1; GABPB2; MAX; MYC; POU3F2; RUNX1; SMAD4.